Set: GOMF_FOUR_WAY_JUNCTION_HELICASE_ACTIVITY
Species: Mus musculus
Database: MSigDB 2026.2.Mm, GO molecular function
Description: four-way junction helicase activity
Exact source: GO:0009378

Members (7):
- Smarcal1 (SNF2 related chromatin remodeling ATPase like 1)
- Blm (Bloom syndrome, RecQ like helicase)
- Recql (RecQ protein-like)
- Recql5 (RecQ protein-like 5)
- Fancm (Fanconi anemia, complementation group M)
- Wrn (Werner syndrome RecQ like helicase)
- Recql4 (RecQ protein-like 4)
